Transcription factor: ZFP57 (ZFP57 zinc finger protein)
Species: Homo sapiens
Database: ChEA3 tissue library, ovary
Content: genes co-expressed with the factor in samples of this tissue

Co-expressed genes (300):
SNAI1P1, PPDPFL, C11orf86, SLC22A14, CTD-2139B15.1, TGFBR3L, RP11-350O14.18, WNT6, RP11-404P21.9, AMH, BHLHA9, CHRNA9, LRRC26, ADAT3, RP11-192H23.4, SLC38A9, IRX1P1, HES4, HR, BAG1, LSM7, RP11-403B2.3, CITED4, PRSS57, C15orf40,
BHLHE23, GPX4, TIMM13, NKX2-5, SAPCD2P4, RP1-215K18.4, PRR23A, CYP46A4P, PCSK1N, ATP5F1D, PRTN3, SEMA3B, SYCE1L, PITX3, ABHD17A, FAM229A, UQCR11, PGM5P4, CTC-280C13.1, EVX1, RP11-498M14.2, ZNRF4, HAGHL, RP5-965K10.3, LYPD3,
ELK1P1, RP11-411G2.1, SF3A2, GRAMD4P5, AC004556.1, RP11-690C23.4, FOXC2, RP11-723C11.2, RP11-368M16.10, FSTL3, BSG, SNRPCP18, FBLN1, PPP1R35, MMP17, ZACNP1, PDF, COMTD1, SAC3D1, DOT1L, CA9, RP11-184C23.4, GAL, TLX3, KIF26A,
OR2AI1P, IRGC, SPDYC, ABHD17AP8, AC005559.3, CFD, RP11-2C24.5, RP11-616M22.9, POLR2E, SMOX, TMEM238, UBALD1, ALPI, RP11-366M4.19, MBD3, LINC01556, MEX3D, C1orf122, MYDGF, CD320, ENDOG, SDR16C5, RP5-862K6.4, RP4-655L22.4, TPGS1,
RP11-274B21.3, FLYWCH2, CSNK1G2, RP11-347H15.6, PLEKHJ1, SOHLH2, RCCD1, NDUFS6, GFRA4, TMEM89, FUT6, HCN2, PAXX, NANOS2, NPDC1, SCAND1, BCAR1P2, ZCCHC13, MCRIP2, C14orf180, FOXF2, SCT, CCDC85B, RTP2, PRR22,
RP11-577H5.1, AC245015.1, RP11-195F19.5, RP11-573D15.1, MZT2B, BARHL1, RP11-358N4.3, PCOLCE, GAMT, PODXL2, METRN, C11orf91, RPSAP23, BCAR1P1, PHYHIP, DYNC2I2, RPUSD3, TMEM114, RPS15, HPDL, PRR25, DPP7, KYAT1, MRPS25, CISD3,
RAET1G, TENT5B, LAGE3, UCN, CBARP, MSH5-SAPCD1, PRDM12, SIRT6, CKB, AC254788.1, LORICRIN, CTU1, ASPHD1, KRTAP23-1, GAS2L1, FOXF1, RP11-348M3.2, HMG20B, TSR3, RP11-31K23.1, DNLZ, CDA, MTND5P34, ANTKMT, MXD3,
AVPI1, PGP, RP4-756H11.4, CCN5, TRIM47, PCSK1, FAM174C, KRT8P42, RPL29P32, LOC440461, ZNHIT2, TIMP4, ITPKA, MYCLP1, RP1-43O17.2, GALR2, MFSD12, AC006548.26, GPR6, AC021021.1, VKORC1, MAPK4, NAA80, C1QL1, NICOL1,
ANKRD13B, RP11-564C4.4, TOMM22P3, ANKRD9, TLE6, NDUFA12P1, RAC3, IL17RC, RASD2, RP11-1137G4.4, RP11-56P9.6, AC008694.3, RP11-432M24.4, SMIM45, RP11-104C4.2, BIRC7, HTRA2, EIF4EBP2P2, B3GAT3, SAP30, UFSP1, SERPINB6, RPP25, RP11-63K6.5, INAFM1,
LMO1, WDR54, SPMIP11, MNX1, DOHH, TMEM160, KB-1027C11.4, RP11-434H6.2, CIB1, RP11-805L22.1, ZFPM1, RP1-228P16.1, TSPO, TMEM259, CCND3, CFAP119, CTAGE13P, RP3-426I6.2, CTD-2526L21.3, RP1-85D24.1, HOXC11, IMPA2, NT5C, PKDCC, AURKAIP1,
CTD-2343P13.1, RPL23AP1, FOXL2, FAM47C, RP11-457D20.1, OR51A1P, FAM156B, HCG4P5, LSM3, PNPLA2, SALL4P6, METTL21A, TRIR, F8A3, CEND1P1, SAPCD1, SHD, RP11-736N17.11, RP11-223J15.2, IFRD2, PEX39, MAD2L2, PIN1, RNF126, HPCAL1,
KRT10, CLPP, SLX1A, PRR35, PHLDA2, RP4-738P15.4, OXCT2, CCT8L1P, RP11-12D5.4, HAPLN2, MPG, FDX2, PITX1, RP11-46D6.5, RPS19BP1, BASP1, RP11-1223D19.5, ADORA2B, STUB1, PCOLCE2, ARL14, STRA13, BBLN, EIF3KP2, MACROD1
